Disease: hereditary desmoid disease
Species: Mus musculus
Database: Alliance of Genome Resources disease annotations
Description: A syndrome characterized by extraintestinal manifestation of familial adenomatous polyposis that has material basis in in some cases by extreme 3' mutation in APC on 5q22.2.
Identifier: DOID:0111349
Synonyms: desmoid tumor caused by somatic mutation; familial infiltrative fibromatosis; FIF
Parent terms: is a familial adenomatous polyposis; is a Abdominal Neoplasms; is a Aggressive Fibromatosis
Evidence codes: IEA electronic annotation

Associated genes (1):
- Apc (APC, WNT signaling pathway regulator): implicated via orthology, IEA based on APC (Hsa)
